Set: RP2
Species: Homo sapiens
Database: Enrichr library BioPlex 2017
Set type: proteins that physically interact with the named protein or belong to its complex
Resource: http://bioplex.hms.harvard.edu/

Genes (25):
COG8, CSNK1D, CSNK1E, CTU1, DMXL2, ECPAS, GLMN, MTARC2, MTOR, OSTF1, PDS5A, PRAF2, QSOX1, SLC44A2, STAT3, SYMPK, TKFC, TNPO2, TNPO3, TRIP12, TSC2, TXNRD1, USP24, XPO4, XPO7
